Organism: Homo sapiens
Source: Enrichr library Achilles fitness
Set type: genes whose shRNA knockdown changes the fitness of a cancer cell line more than in other lines
Resource: http://www.broadinstitute.org/achilles

Fitness increased (297):
AADAC, ABCB1, ABHD14A, ABL2, ACAT2, ACSL4, ADAMTSL4, ADARB2, ADH6, AGPS, AHCYL1, AK3, ALDH1A3, ALDH8A1, ANAPC2, ANXA4, APAF1, ARAP3, ARCN1, ARHGAP15, ARHGAP39, ATP5F1C, ATP6V1C2, ATXN7, BATF,
BCCIP, BCKDHA, BIRC8, BRIP1, CAND1, CAPZB, CARS1, CASP2, CBLIF, CBR3, CCNL1, CCNT1, CD109, CD151, CDAN1, CDC14C, CDH6, CDKL3, CENPU, CHFR, CHI3L1, CHRNB1, CNGA1, COPS2, CPA6,
CPPED1, CTR9, CTSB, CXCR1, CYB5A, CYLD, CYP21A2, CYP4F22, DDX17, DDX27, DEFB4A, DEFB4B, DMAC2L, DNM1L, DSG1, DTX3L, EDA, EEF1A1, EFTUD2, EHMT1, EIF2B1, EIF3I, EOMES, ERCC8, ERI1,
ESPL1, EVPL, FASN, FCER1A, FIP1L1, FUT2BP, GAP43, GATA6, GBA2, GGPS1, GK, GLIS1, GNA14, GNAI2, GNPNAT1, GPR174, GPR35, GTF2H2, GTF2H2B, GTF2H2C, GTF2H2C_2, H2AC17, H2BW2, HARS2, HAUS1,
HGS, HLA-DRB5, HNMT, HNRNPU, HSPE1-MOB4, HTR1E, IFNA2, IFNA21, IK, IL16, IL17RC, IL1RAP, IL1RN, IL9R, ILK, INPP5F, INSRR, ITGA7, KAT2B, KRT28, L3MBTL4, LDHB, LEO1, LGI1, LILRP2,
LIMD1, LMO7, LRRFIP2, MAGED4, MAGED4B, MAN1A2, MAN2B2, MATR3, MBOAT7, MDK, MED14, METTL4, MICU2, MNX1, MRGPRD, MS4A6E, MTA3, MTOR, MTREX, MVD, MXI1, NAA10, NCOR1, NDC1, NFRKB,
NKX2-5, NOP16, NPTXR, NR4A3, NT5C3A, NUP93, NUP98, OIP5, OR1B1, OR2T33, OR2T8, OR52L1, OR56B1, P2RX4, PAF1, PAFAH1B1, PAK1IP1, PAN3, PCBP1, PCCA, PCDHA10, PCDHA2, PCDHA6, PCDHGA11, PCDHGA2,
PDE3A, PFAS, PFN1, PHF6, PI4KAP1, PIGK, PKD2, PLA2G7, PLK2, PLK4, PLPP1, POFUT2, POLG2, PPARGC1B, PPP1R12B, PPP1R8, PPP2R2D, PRKACG, PRKDC, PRMT1, PRPF8, PRPSAP1, PRRG4, PRSS35, PSMC3,
PTCH1, PTGS1, PTPRF, PYROXD1, QKI, QRFPR, RAB19, RBM25, RBM39, RFC1, RGS1, RGS11, ROBO3, RPL23AP64, RPL5, RRAGC, RSPO3, S1PR2, SCAP, SCN1B, SCYL3, SF3B4, SGIP1, SIAE, SLC17A5,
SLC19A2, SLC22A13, SLC25A12, SLC28A1, SLC2A11, SLC2A4, SLC5A9, SLC6A10P, SLC7A2, SLC9A8, SNRPE, SOS1, SPOCK1, SPOCK3, SQOR, SRGAP3, SSBP2, SSRP1, ST13P4, ST3GAL1, ST3GAL5, ST8SIA1, STX19, TARBP1, TAS2R42,
TBC1D8, TBL1XR1, TEC, THRB, TMEM234, TMPO, TMX3, TNFRSF19, TPK1, TPR, TREML2, TRIR, TRPV3, TSPO, TSTD2, TUBB4B, TXNDC15, TXNDC8, UBAC2, UGT2B15, VARS1, VPS37A, VRK3, WNT4, XCL1,
XCL2, XIAP, YEATS4, ZBTB24, ZNF138, ZNF208, ZNF213, ZNF239, ZNF253, ZNF257, ZNF329, ZNF43, ZNF493, ZNF566, ZNF626, ZNF676, ZNF728, ZNF800, ZNF84, ZNF91, ZNFX1, ZP2

Fitness decreased (312):
CACNB4, PPP1R16A, ZNF787, ZNF200, INMT, BPY2C, NOTCH3, SRCAP, CANX, CAMK1, AKR1B1, RPS3, EMX2, IGFBP4, D2HGDH, NRL, PER2, GRK7, POU4F3, GUK1, RASAL1, GPX1, BPY2, ADCY2, PPP2R3B,
GALNS, BMP5, GZMM, ZNF500, SLC12A3, PIAS3, SLC37A1, AMY1B, ZBTB18, IL18, APOM, SPEN, TYROBP, PRDM7, REPIN1, LRP4, ZNF282, FOXM1, BPY2B, ESRRA, CNNM1, MTG2, PTPRC, ABHD16B, MAP2K3,
OXSM, ACOX3, PTGDS, ADAMTS18, E2F1, PRDM12, FUBP3, MORC3, CD209, PTGER3, HOXA13, TRPS1, SOX14, SLC13A3, UNKL, MYL4, CHRFAM7A, ZNF462, FCRLA, OR7C2, ZNF174, EPHA8, CYB5R3, RASL10A, LIMK2,
RB1, IL4, HRK, RARA, USP40, IGF2R, NMRAL1, PIN1, CTU1, CASP7, AMY1C, RAB36, HPCA, COL5A2, VEZF1, COXFA4L2, LOC442028, HTT, SOHLH1, SLC17A2, CCT6A, OLIG3, GATAD2A, PEX1, LOC390877,
HNF4G, TP73, MAP3K8, BPGM, CASR, TRAF4, CPSF1, CYP2W1, MAST2, ERCC6, OLFML2B, CDX4, ITGB4, PMS2, OGFOD2, MYEF2, HBE1, PRSS2, WNT5A, HBA1, TRIM36, IRF2BPL, CTSD, CCR7, DPF2,
RGS19, CLSTN2, IGFBP5, SPARC, CEACAM3, MS4A4A, KCNG4, LAMA3, ATOH7, AZIN1, NUDT1, RAPGEFL1, ASNS, CP, TRAF3, GPR146, MNT, RAB22A, PCDHB9, SPDEF, ZNF454, CNP, H2AC8, SLC16A5, CDC25B,
CSNK1E, MTRR, GPR132, HBA2, BCL7A, TMPRSS13, KCNE4, GALNTL5, TCN2, RARB, KIF17, PGLS, PARP10, ABLIM3, UNC5C, GBX2, PAK2, TSHZ2, NELL1, SULT1C4, PRKAR1A, CX3CL1, CNGB3, SLC23A1, ZCCHC3,
MSC, CAMKV, PARP12, RAX, MARCO, PDCD1, MYBPH, ERCC1, TFAP2E, KDM4C, LTB4R, SDS, GNAQ, MAFF, GPR19, AGO2, MAN2B1, ZNF496, LTBP4, H2AC20, H2AC19, SNX1, NR2F6, CAD, HOXC11,
TEAD1, NKIRAS2, MAST4, ZNF747, ECHS1, ZNF420, TWIST2, TPM2, IL17C, SLIT2, ASH2L, CELSR1, HSPA2, RAB43, GJA3, GPR143, LRPPRC, ALG12, CTDSP1, AMY1A, BHLHE22, MBIP, MYL7, SALL1, CD207,
RHOT2, ARPC4, ATP10A, HNRNPA0, SLC6A16, COX7B2, RNF130, EFEMP2, HOXB6, DAG1, GDF2, UBAP1, PTGER1, NR1I2, ZNF672, ATP5MC3, ARHGEF19, H2AC18, PRSS12, G3BP2, SFN, RGL4, DHRS4L1, MOB3A, CITED4,
TVP23A, RAB21, RPL34, YES1, FBN2, HOXD11, CACNA1F, ADPRHL1, PLEKHG3, RFC4, ZNF775, NT5C2, HIVEP1, OR2G2, SDCBP2, IKBKG, AP4S1, SYT9, TGFB1, CBFB, CHST14, COX8A, PNPLA6, TUBB4A, H4C13,
NFIB, HTRA4, SLC6A9, ZRANB2, ATP6V0A1, LBR, OR2S2, EXOC2, PGP, HIC1, CIC, NFIC, TRPC7, PQBP1, COL4A2, ZP3, CYBRD1, L3MBTL2, MRPS21, SLC1A5, SLC39A5, LRP12, TBX3, TAP2, GPR27,
BTF3P11, SNRPF, HOXA9, GTPBP3, ZSCAN4, BCL2L10, FZD9, CRYBB2, FKBP1A-SDCBP2, CNGA3, DNAJB4, ERF

Gene set: LN319-central nervous system
